FASTK (Fas activated serine/threonine kinase)
Homo sapiens, KEA3, GTEx.coexp library

Content: genes co-expressed with the kinase across GTEx samples

Co-expressed genes (300):
AAAS, AARS2, ABCB8, ABCC10, ABCC5, ABCF3, ACAD10, ACAD8, ACADVL, ACTR1B, ADCK1, ADCK5, AFG3L1P, AGAP6, AKT2, AMT, ANKS3, AP1G2, APEH, APOBEC2, ARFGAP2, ARFRP1, ARL6IP4, ARMC5, ARRDC1-AS1,
ASB10, ASPSCR1, ATG4B, ATP5F1D, ATP5IF1, ATP5MC1, ATP5MC2, ATXN7L2, AUP1, BCS1L, BRF1, C10orf95-AS1, C6orf136, CAPN10, CC2D1A, CCS, CDK10, CDK16, CDK5RAP3, CHCHD10, CHKB, CIAO3, CLK2, CLUH, CNKSR1,
CNNM4, COG4, COG7, COQ10A, COQ3, COQ4, COQ9, COX8A, CTBP1, CTDNEP1, CUL7, CYC1, D2HGDH, DDX56, DELE1, DGLUCY, DICER1-AS1, DMAP1, DNAJA3, DPH7, DRG2, DUS1L, DUSP26, DUSP28, DVL1,
E4F1, ECI1, ECSIT, EDF1, EIF2B5, EMC9, EME2, ERAL1, ESRRA, FAAP100, FAM3A, FBRSL1, FBXL6, FCSK, FITM1, FIZ1, FNDC5, FSD2, GALT, GAMT, GATD3, GBA2, GBF1, GLI4, GMPPA,
GOT2, GPAA1, GPS1, GTF3C5, GTPBP6, HARS2, HAX1, HEXD, HIGD2A, HOOK2, HSF4, IDH3B, JTB, KPTN, L3MBTL2, LDHD, LINC01089, LRRC14, LRRC20, LRRC39, LRRC47, MACROD1, MAMDC4, MAP2K2, MARCHF9,
MBD3, MCRIP2, MCRS1, METTL25B, MIB2, MIEF2, MIGA2, MIR3936HG, MRPL12, MRPL2, MRPL23, MRPL27, MRPL38, MRPL40, MRPL57, MRPS24, MRPS25, MRPS26, MRPS34, MRPS7, MRS2, MTG1, MTG2, MTLN, MUTYH,
MZF1, NAA40, NDUFA10, NDUFA11, NDUFA7, NDUFAF6, NDUFB10, NDUFB11, NDUFB2, NDUFB7, NDUFC1, NDUFS2, NDUFS3, NDUFS7, NDUFS8, NDUFV1, NEURL4, NME3, NOL3, NOXA1, NPRL2, NR2F6, NSUN5P1, NUBP2, NUDT14,
NUDT16L1, OSGEP, PAN2, PAXX, PCBD2, PHPT1, PIDD1, PMPCA, POLDIP2, POMGNT1, PPIL2, PPP1R16A, PPP1R37, PPP2R3B, PPP6R2, PQBP1, PRADC1, PREB, PRMT7, PTCD3, PTGES2, PTGR3, PTOV1, QTRT1, RABL6,
RBCK1, RBM10, REPIN1, REX1BD, RFNG, RHBDD3, RHOT2, RING1, RITA1, RNF207, RPL3L, RPP25L, RSAD1, RXRB, SARS2, SDR39U1, SEMA6C, SFXN4, SGSM3, SGTA, SH2B1, SIRT3, SLC25A11, SLC25A34, SLC25A42,
SLC29A2, SLC2A11, SLC33A2, SMDT1, SMG5, SNRNP70, SOX9-AS1, SPAG7, SPG7, SPOUT1, SRPK3, SSU72, STK25, SUPT7L, SYNE4, TAF6L, TAFAZZIN, TARS2, TCEA3, TELO2, THAP7, THEM4, TIMM13, TIMM44, TLE5,
TMEM129, TMEM141, TMEM143, TMEM161A, TMEM175, TMUB1, TRAPPC9, TRIM45, TRIM7, TRMT1, TRMT2A, TRMU, TRPT1, TSC2, TSPAN17, TUBGCP6, TUFM, TXNRD2, UBE2D4, UCKL1, ULK3, UQCC1, UQCC5, UQCR10, UQCRQ,
URGCP, USF2, USP21, VARS2, VPS28, VPS52, VWA7, WDR13, WDR18, WDR59, WDR6, ZC3H8, ZNF133, ZNF414, ZNF511, ZNF512B, ZNF605, ZNF672, ZNF692, ZNF76, ZNF768, ZNF780B, ZNF784, ZNF814, ZNF875
